# HP_PARATHYROID_HYPERPLASIA

Organism: Homo sapiens
Source: MSigDB 2026.2.Hs, Human Phenotype Ontology

Parathyroid hyperplasia. Hyperplasia of the parathyroid gland. [https://orcid.org/0000-0002-0736-9199]

Members (8):
- KL (klotho)
- TSC1 (TSC complex subunit 1)
- CDKN2B (cyclin dependent kinase inhibitor 2B)
- IFNG (interferon gamma)
- RET (ret proto-oncogene)
- CDKN1B (cyclin dependent kinase inhibitor 1B)
- MEN1 (menin 1)
- TSC2 (TSC complex subunit 2)

Exact source: HP:0008208
